Organism: Mus musculus
Source: Alliance of Genome Resources disease annotations
Evidence codes: IEA electronic annotation

Associated genes (2):
- Cdk18 (cyclin dependent kinase 18): implicated via orthology, IEA based on PHO85 (Sce)
- Cdk5 (cyclin dependent kinase 5): implicated via orthology, IEA based on CDK5 (Hsa), PHO85 (Sce)

Disease: lissencephaly 7 with cerebellar hypoplasia
A lissencephaly characterized by lack of psychomotor development, facial dysmorphism, arthrogryposis, and early-onset intractable seizures resulting in death in infancy that has material basis in homozygous or compound heterozygous mutation in the CDK5 gene on chromosome 7q36.1.
Identifier: DOID:0112231
Synonyms: CDK5-RELATED CONDITION; LIS7
Parent terms: is a lissencephaly; is a autosomal recessive disease; is a cerebellar hypoplasia
